DGAT1
Homo sapiens, Harmonizome dataset Pathway Commons Protein-Protein Interactions

diacylglycerol O-acyltransferase 1. This gene encodes an multipass transmembrane protein that functions as a key metabolic enzyme. The encoded protein catalyzes the conversion of diacylglycerol and fatty acyl CoA to triacylglycerol. This enzyme can also transfer acyl CoA to retinol. Activity of this protein may be associated with obesity and other metabolic diseases. [provided by RefSeq, Jul 2013] (NCBI Entrez Gene Database, 8694)

Link: http://www.ncbi.nlm.nih.gov/gene/8694
Set type: interacting protein
Association: protein-protein associations from low-throughput or high-throughput protein-protein interaction data
Measurement: association by data aggregation

Genes (4):
APOA2, CD1A, APOA1, GABRA4
